phosphoric ester hydrolase activity (GO:0042578)
Saccharomyces cerevisiae, YeastEnrichr library GO Molecular Function 2018

Set type: genes annotated to a Gene Ontology molecular function

Genes (18):
APN2, PHO13, YKL033W-A, TFC7, YCH1, TSL1, APN1, YOR283W, PDL32, DET1, YMR027W, POA1, TPS3, TPS2, PPN1, YNL108C, TPS1, SER2
